Organism: Mus musculus
Source: Alliance of Genome Resources disease annotations
Evidence codes: IEA electronic annotation; TAS traceable author statement

Associated genes (1):
- Arsk (arylsulfatase K): implicated, TAS (Arsk<tm1b(KOMP)Wtsi>) PMID:32856704 | implicated via orthology, IEA based on ARSK (Hsa)

Disease: mucopolysaccharidosis X
A mucopolysaccharidos characterized by childhood-onset disorder associated with disproportionate short-trunk short stature and skeletal, cardiac, and ophthalmologic abnormalities that has material basis in homozygous or compound heterozygous mutation in the ARSK gene, which encodes arylsulfatase K, on chromosome 5q15.
Identifier: DOID:0061128
Synonyms: ARSK deficiency; ARSK-RELATED CONDITION; arylsulfatase K deficiency; MPS10; MSP type X; mucopolysaccharidosis due to ARSK deficiency
Parent terms: is a mucopolysaccharidosis
